# Cystic Fibrosis

Organism: Homo sapiens
Source: Harmonizome dataset CTD Gene-Disease Associations
Set type: disease
Association: gene-disease associations by manual literature curation
Measurement: association by literature curation

An autosomal recessive disease that is characterized by the buildup of thick, sticky mucus that can damage many organs. (Human Disease Ontology, DOID_1485)

Genes (21):
- TGFB1 (transforming growth factor beta 1)
- TNFRSF1A (TNF receptor superfamily member 1A)
- SCNN1G (sodium channel epithelial 1 subunit gamma)
- CFTR (CF transmembrane conductance regulator)
- DCTN4 (dynactin subunit 4)
- SCNN1A (sodium channel epithelial 1 subunit alpha)
- SCNN1B (sodium channel epithelial 1 subunit beta)
- CYP3A4 (cytochrome P450 family 3 subfamily A member 4)
- IL1B (interleukin 1 beta)
- TNF (tumor necrosis factor)
- IFNG (interferon gamma)
- CASP3 (caspase 3)
- CYP2C8 (cytochrome P450 family 2 subfamily C member 8)
- CXCL8 (C-X-C motif chemokine ligand 8)
- MPO (myeloperoxidase)
- IL4 (interleukin 4)
- IL6 (interleukin 6)
- BCL2 (BCL2 apoptosis regulator)
- CCL2 (C-C motif chemokine ligand 2)
- ABCC2 (ATP binding cassette subfamily C member 2)
- RB1 (RB transcriptional corepressor 1)

Link: http://ctdbase.org/detail.go?type=disease&acc=MESH:D003550
